# vesicle organization

Organism: Sus scrofa
Source: Gene Ontology annotations
Aspect: biological process
Evidence codes: IBA biological aspect of ancestor; IEA electronic annotation

A process that is carried out at the cellular level which results in the assembly, arrangement of constituent parts, or disassembly of a vesicle.

Genes annotated directly (7):
- SNX11 (sorting nexin 11): involved in, IBA; IEA
- CAV2 (caveolin 2): involved in, IEA
- SAR1A (secretion associated Ras related GTPase 1A): involved in, IBA
- SNX10 (sorting nexin 10): involved in, IBA
- SAR1B (secretion associated Ras related GTPase 1B): involved in, IBA
- TBC1D20 (TBC1 domain family member 20): involved in, IEA
- SYT1 (synaptotagmin 1): involved in, IEA

Further genes annotated to more specific terms (192):
ANKFY1, VAMP3, CCDC136, CLCN3, VPS16, CUL3, SEC31A, IZUMO3, LOC100524609, PHETA2, DNM1, PFN4, STX4, BTBD8, SOX30, STX17, APOE, A0A287AA37, RUFY4, ATP6V0D1, GOSR2, STAM, EXOC8, VPS41, SPINK2,
TMED9, SNAP29, PMEL, PLEKHF2, TMCC1, SNAP25, RAB20, SNAP91, PI4K2A, SYT4, SEC24A, DNM2, A0A8W4FQS3, VPS8, SNX33, NKD2, VAMP4, ATP6V1C1, VTI1B, PLEKHM1, EPG5, TYRP1, CHMP4A, ATP6V1H, RAB27A,
MICALL2, ATP13A2, SCAP, MYH9, MX2, CORO1A, ACRBP, RUBCNL, ATP6AP2, UNC13D, VPS37B, BAIAP3, ATP6V1B2, USP50, SRGN, PTPRN, PIP4K2A, STX11, GARIN1A, TGFBRAP1, SRPX, A0A8W4FLU3, PIP4K2B, CHMP5, VPS18,
RNF26, CHMP4B, SEC24B, SPACA1, RAB34, STX2, ATP6V1F, SEC24C, TLK1, GOLPH3L, ACTL9, ATP6V1G2, ZDHHC2, STX6, ZDHHC20, SPPL2C, RAB14, STAM2, SLC35D3, RAB11A, FAM209B, MX1, SEC24D, F1SG22, ARFGEF2,
VPS4A, SNX1, KCNE1, TFG, ABCA1, STX16, ZPBP, RAB39A, YKT6, VAMP2, ZDHHC15, CD34, STXBP2, ABCB6, RILP, TMEM175, SEC23B, SEC23A, DNAJC13, RAB38, STXBP1, VAMP8, AP3B1, ATP6V1A, LOC100519098,
A0A286ZZS9, ATP6V0A4, SNF8, DTNBP1, ARFGAP2, SNCA, SQSTM1, LRRK2, AP3D1, HPS1, CFAP65, SURF4, CHMP6, MAPK15, SNX19, PRRT2, CLTRN, CIDEB, KLHL12, DNM3, HID1, STX1A, SNAP23, STX5, ARF1,
RAB8A, VTI1A, GOSR1, STX12, ATP6V1G3, PIKFYVE, CHMP2B, SEC16A, EEA1, GBF1, PI4K2B, PREB, RAB7B, AKTIP, VAMP7, STX7, ATP6V1G1, PLN, HOOK2, AGFG1, CYLC1, VAPB, RAB32, CLN3, ANXA8,
MYO18A, UBR4, VPS11, SEC13, PHETA1, BET1, RAB3A, USO1, USP8, FHIP1B, WASHC4, VPS4B, CHN2, TMED10, YIPF7, MIA3, BLOC1S4

Identifier: GO:0016050
Synonyms: vesicle organisation
Parent terms: is a organelle organization
Child terms with annotated genes: phagolysosome assembly (11); vesicle budding from membrane (46); vesicle coat assembly (14); vesicle fusion (64); endosome organization (36); synaptic vesicle maturation (16); secretory granule organization (28); pigment granule organization (12); extracellular exosome assembly (1)
